# ZNF177 (zinc finger protein 177)

Organism: Homo sapiens
Source: ChEA3, ARCHS4 co-expression library
Content: the 300 genes whose expression follows the factor's most closely across public RNA-seq samples

Co-expressed genes (300):
ZNF559-ZNF177, TUBA1A, NREP, MAP1B, FZD3, LRRC49, FNBP1L, VN2R10P, ZFHX4, WSB1, GSTA4, ATAT1, STMN1, MLLT11, CXADR, SSBP2, SOX11, FXYD6, RNFT2, FEZ1, MARCHF6, TTC3, NUDT10, TMSB15A, RUFY3,
MORF4L1, MAGED4B, DPYSL2, CRMP1, ZNF559, TIA1, NFX1, MINK1, NOP9, TLN1, DPYSL5, SZRD1, TUBB2B, NOVA1, ZNF738, MORN4, U2AF2, WNK3, MYH9, ZFP90, TAGLN3, ANXA11, ZC2HC1A, ATXN7L3, GDPD1,
BEX4, CCDC90B, EIF4G1, INA, RAB1B, GET1, MATR3, HDAC2, BLCAP, HNRNPL, PCDHB2, ISY1-RAB43, KBTBD6, SCHIP1, TCEAL7, UPF1, MAP6, ST8SIA2, FAM120A, JAKMIP2, MAGED1, INPPL1, MOGS, CHD7, JPT1,
UCHL1, BLTP2, SUPT6H, SDF4, NRDE2, SRP9, UBE2E3, ASXL3, EIF1B, DNM2, PPP6R1, KLHL7, GANAB, SPAG16, TMEM35A, HNRNPUL1, SANBR, AKT1, HSD11B1L, NUCB1, PRRC2A, FLII, MAP2, TRIM36, SLC35F1,
NACC1, RAB35, PCNX3, LRRC59, ZDHHC5, P4HB, WDR1, PPP1R9B, PNMA8A, TMSB15B, PAK5, ING4, IFT81, LUC7L, APH1A, LAMP1, RAD23B, MGAT4B, PAFAH1B3, EHBP1L1, MAPK10, ZNF280B, PRKCSH, GAD1, HNRNPUL2-BSCL2,
MYEF2, BAZ2B, ZBTB7B, CBX5, SRSF12, FOXG1, ELF4, RSPH4A, GNG3, ACIN1, ZNF260, UBTF, DAZAP1, IQGAP1, CHMP4B, STMN4, CA14, RAB5C, TMEM169, ESRRA, MARCKS, PCDHA10, CLUH, PIEZO1, DAAM1,
DYNLT2B, NFE2L1, HDLBP, MTA2, CRB1, CTNNA2, GPRASP3, GMEB1, PTBP2, CPT1C, CDH2, MAGI2, WDR17, MSN, GPR137C, PRPF19, TUB, RO60, BEX1, ATP1A1, ARHGDIA, CSNK1G2, ACTN4, CCDC112, TRIM25,
SEC61A1, SRGAP2C, SNAPC3, CERS2, ZFP82, SMARCD2, RCN2, LASP1, RUFY2, ZFP14, CAPZB, IQCK, ARF3, GDAP1, RRBP1, RPAIN, GTF2IP1, AASDHPPT, ZNF626, ZNF286A, SP1, CHPF2, SKP1, CAPNS1, IGF2R,
DOK5, SMCR8, CSRP2, ARL6IP1, SERF1B, MTF2, ZNF382, SOX4, FAM229B, CARM1, HDGF, ELOVL6, BCL9L, ANAPC2, GNB2, TRAF7, FLNA, ARL3, RTN1, REEP1, SOX1, ADD2, RPS6KA4, ACVR2A, PLEKHM2,
ANKRD26, FAM227A, EIF5A, BTF3L4, MSANTD3-TMEFF1, TPM3, PFN2, PHYHIPL, PFN1, CEP76, TAOK2, CENPB, PAK3, MRPL42, SBNO2, FBRS, EFNA5, SART1, DYNC1I2, NME7, SMC1B, ROBO2, BAG6, KIF1C, PBX2,
DCC, SEPTIN9, CAPN1, FURIN, PAAF1, PTPRZ1, SBF1, L3MBTL1, ERF, TMEM259, CNTNAP2, SRGAP2B, MAP3K13, NOMO2, INF2, SMG5, TAGLN2, IFT22, TRPC1, ZNF677, CAST, CELF5, RUNX1T1, MYO1C, ZNF674,
CDC42BPB, IP6K2, EEF2, ABI2, HLTF, MARK2, ZNF43, ZC3H7B, ERGIC1, ZNF606, IRAK1, TUBB3, DNAJC18, SGCE, MAGED4, DPYSL4, LSAMP, INTS1, ACTR2, ACTN1, FBXL2, CD200, SRP14, SRGAP3, ARRDC3
